Signaling: small GTPase: other
Caenorhabditis elegans, WormCat

Genes (36):
tbc-8, fzo-1, cgef-1, gex-4, smap-1, smcr-8, eat-17, nog-1, hgap-1, ZK1236.1, efa-6, F20D6.8, rgl-1, slfl-5, gdi-1, B0244.10, C53H9.2, F46H5.4, alfa-1, drn-1, W04C9.5, rga-3, F53H1.3, tbc-2, gid-1,
glo-4, rga-8, hgap-2, F38A1.8, hbs-1, osg-1, chin-1, dock-11, B0207.6, unc-73, rlbp-1
